# negative regulation of glycoprotein biosynthetic process

Organism: Caenorhabditis elegans
Source: Gene Ontology annotations
Aspect: biological process
Evidence codes: IMP mutant phenotype

Any process that decreases the rate, frequency, or extent of the chemical reactions and pathways resulting in the formation of a glycoprotein, a protein that contains covalently bound glycose (i.e. monosaccharide) residues; the glycose occurs most commonly as oligosaccharide or fairly small polysaccharide but occasionally as monosaccharide.

Genes annotated directly (1):
- oga-1 (protein O-GlcNAcase): involved in, IMP PMID:21441213

Further genes annotated to more specific terms (1):
itm-2

Identifier: GO:0010561
Parent terms: is a negative regulation of macromolecule biosynthetic process; is a regulation of glycoprotein biosynthetic process; is a negative regulation of glycoprotein metabolic process
Regulates: negatively regulates glycoprotein biosynthetic process
Child terms with annotated genes: negative regulation of amyloid precursor protein biosynthetic process (1)
